# Glycolysis / Gluconeogenesis

Organism: Drosophila melanogaster
Source: FlyEnrichr library KEGG 2019
Set type: genes taking part in a curated pathway

Genes (54):
AcCoAS, Adh, Ald1, Ald2, Aldh, Aldh-III, Aldh7A1, CG10467, CG10924, CG10996, CG11249, CG12229, CG13334, CG2767, CG2964, CG31075, CG32444, CG32445, CG4988, CG6650, CG7024, CG7059, CG7069, CG7362, CG7430,
CG9008, CG9010, CG9961, Eno, fbp, Fdh, G6P, Gapdh1, Gapdh2, Hex-A, Hex-C, Hex-t1, Hex-t2, Ldh, Mipp1, Mipp2, muc, Pdha, Pdhb, Pepck, Pfk, Pgi, Pgk, Pglym78, Pgm1,
Pgm2a, Pgm2b, PyK, Tpi
